Organism: Homo sapiens
Source: Enrichr library Rummagene signatures
Set type: gene sets mined from supplementary tables of open-access papers
Resource: https://rummagene.com/

Labelled down (74):
HMGB2 CRY1 INTS12 APOBEC3F BATF3 STAT2 NFIA ELF4 STAT4 APOBEC3D SP140L KLF7 TRIP13 KLF6 ID3 PML NR4A2 ORC1 HIF1A EPAS1 NAB2 GFI1 ARRB1 CDKN1B CHD4
NOTCH1 TBX21 SOX4 AFF1 PBXIP1 STAT1 ZSCAN22 ELF1 PRDM1 CREM CBX7 BATF NCOA3 ATF3 ARNT REL RARG MIER1 KLF5 POU2F2 APOBEC3H NBN FOSL2 MAF EHMT2
MXD4 MYB PLAG1 ARID5B PHF2 MORC2 VDR NKX3-1 ZNF217 ZNF711 SMAD3 NFIL3 SP140 ZBTB18 IRF2 LMNB1 TCF7 APOBEC3G NFKBIZ IRF1 DRAP1 APOBEC3B ETV6 TRIM25

Gene list: PMC8989655-NIHMS1777806-supplement-Source Data Fig 4.xlsx-Figure 4b-Intermediate Down
Study: PMC8989655
